Compounds and their targets, Probes & Drugs
Organism: Homo sapiens

KRAS G12C inhibitor 14: KRAS (covalent; biochemical pActivity 7.74)
PD168362: KRAS (covalent; biochemical pActivity 7.76; cellular pActivity 7.55)
PD235319: KRAS (covalent; biochemical pActivity 7.7; cellular pActivity 7.7)
PD235320: KRAS (covalent; biochemical pActivity 7.7; cellular pActivity 7.7)
PD168391: KRAS (covalent; biochemical pActivity 7.8)
PD168304: KRAS (covalent; biochemical pActivity 7.85)
PD168322: KRAS (covalent; biochemical pActivity 7.85)
PD138257: KRAS (covalent; biochemical pActivity 8.0)
PD168306: KRAS (covalent; biochemical pActivity 8.0)
PD168328: KRAS (covalent; biochemical pActivity 8.05)
PD234792: KRAS (covalent; biochemical pActivity 8.05)
PD235325: KRAS (covalent; biochemical pActivity 8.0; cellular pActivity 8.0)
PD168339: KRAS (covalent; biochemical pActivity 8.0; cellular pActivity 8.1)
PD235326: KRAS (covalent; biochemical pActivity 8.1; cellular pActivity 8.1)
PD168314: KRAS (covalent; biochemical pActivity 8.22)
PD168316: KRAS (covalent; biochemical pActivity 8.4)
PD235327: KRAS (covalent; biochemical pActivity 8.4; cellular pActivity 8.4)
PD168326: KRAS (covalent; biochemical pActivity 8.52)
PD168318: KRAS (covalent; biochemical pActivity 9.0)
PD168320: KRAS (covalent; biochemical pActivity 9.0)
ACBI3: KRAS (degrader; biochemical pActivity 8.3; cellular pActivity 8.23)
LY3499446: KRAS (inhibitor)
DIVARASIB: KRAS (inhibitor; biochemical pActivity 10.31)
MRTX1133: KRAS (inhibitor; biochemical pActivity 12.7; cellular pActivity 8.46)
compound 39 [PMID: 41770619]: KRAS (inhibitor; biochemical pActivity 7.1)
ASP2453: KRAS (inhibitor; biochemical pActivity 7.4)
fulzerasib: KRAS (inhibitor; biochemical pActivity 7.6)
Garsorasib: KRAS (inhibitor; biochemical pActivity 7.77)
BI-2493: KRAS (inhibitor; biochemical pActivity 8.0)
AMG410: KRAS (inhibitor; biochemical pActivity 8.52)
compound 15 [PMID: 41769711]: KRAS (inhibitor; biochemical pActivity 8.52)
BI-0474: KRAS (inhibitor; biochemical pActivity 8.6); SOS1 (biochemical pActivity 8.15)
LUNA18: KRAS (inhibitor; biochemical pActivity 9.61)
K-Ras(G12C) inhibitor 9: KRAS (inhibitor; covalent)
PD040322: KRAS (inhibitor; covalent)
PD138205: KRAS (inhibitor; covalent)
PD193228: KRAS (inhibitor; covalent)
PD193259: KRAS (inhibitor; covalent)
PD193607: KRAS (inhibitor; covalent)
PD193850: KRAS (inhibitor; covalent)
